intramolecular oxidoreductase activity, transposing C=C bonds
Bos taurus, Gene Ontology annotations

Catalysis of an oxidation-reduction (redox) reaction in which the hydrogen donor and acceptor are the same molecule, one or more carbon-carbon double bonds in the molecule are rearranged, and no oxidized product appears.

Identifier: GO:0016863
Synonyms: intramolecular isomerase activity, transposing C=C bonds
Parent terms: is a intramolecular oxidoreductase activity
Child terms with annotated genes: C-8 sterol isomerase activity (1); delta(3)-delta(2)-enoyl-CoA isomerase activity (4); dopachrome isomerase activity (2); isopentenyl-diphosphate delta-isomerase activity (1); steroid Delta-isomerase activity (3); cholestenol delta-isomerase activity (2); delta(3,5)-delta(2,4)-dienoyl-CoA isomerase activity (1)
Aspect: molecular function
Evidence codes: IEA electronic annotation

Genes annotated directly (1):
- EBP (EBP cholestenol delta-isomerase): enables, IEA

Further genes annotated to more specific terms (11):
DCT, EBPL, ECH1, ECHS1, ECI1, ECI2, EHHADH, GSTA1, HSD3B1, IDI1, MIF
